Organism: Homo sapiens
Source: Harmonizome dataset TISSUES Text-mining Tissue Protein Expression Evidence Scores
Set type: tissue
Association: protein-tissue associations from automated text-mining of biomedical literature
Measurement: association by text-mining

Genes (15):
- PPA2 (inorganic pyrophosphatase 2)
- NPS (neuropeptide S)
- LPAR2 (lysophosphatidic acid receptor 2)
- PON1 (paraoxonase 1)
- PPA1 (inorganic pyrophosphatase 1)
- KCNN3 (potassium calcium-activated channel subfamily N member 3)
- KCNJ12 (potassium inwardly rectifying channel subfamily J member 12)
- HCN4 (hyperpolarization activated cyclic nucleotide gated potassium channel 4)
- JAG2 (jagged canonical Notch ligand 2)
- CSN3 (casein kappa)
- GUCY2C (guanylate cyclase 2C)
- NPR1 (natriuretic peptide receptor 1)
- PNOC (prepronociceptin)
- FURIN (furin, paired basic amino acid cleaving enzyme)
- RHO (rhodopsin)

Set: parietal ganglion
The lateral ganglia of a snail nervous system are called parietal ganglia. They innerve pallial cavity, gills and skin. (BRENDA Tissue and Enzyme Source Ontology, BTO_0001841)
